Cell type: Mesenchymal cell, Blood
Species: Mus musculus
Database: CellMarker 2.0
Cell Ontology: CL:0008019
Papers: Harnessing Single-Cell RNA Sequencing to Better Understand How Diseased Cells Behave the Way They Do in Cardiovascular Disease. Arteriosclerosis, thrombosis, and vascular biology 2020 (PMID 33327741)
Tissue: Blood
Condition: normal

Marker genes (3):
- Thy1 (thymus cell antigen 1, theta): reported as CD90; review (PMID 33327741)
- Cd44 (CD44 antigen): review (PMID 33327741)
- Itgb1 (integrin beta 1 (fibronectin receptor beta)): reported as CD29; review (PMID 33327741)
